Organism: Homo sapiens
Source: Harmonizome dataset Pathway Commons Protein-Protein Interactions
Set type: interacting protein
Association: protein-protein associations from low-throughput or high-throughput protein-protein interaction data
Measurement: association by data aggregation

Genes (18):
- FSCN1 (fascin actin-bundling protein 1)
- UBC (ubiquitin C)
- PSMB5 (proteasome 20S subunit beta 5)
- PTK2 (protein tyrosine kinase 2)
- PAFAH1B3 (platelet activating factor acetylhydrolase 1b catalytic subunit 3)
- TPM2 (tropomyosin 2)
- CDKL1 (cyclin dependent kinase like 1)
- CAPZA2 (capping actin protein of muscle Z-line subunit alpha 2)
- PAFAH1B2 (platelet activating factor acetylhydrolase 1b catalytic subunit 2)
- ITGAV (integrin subunit alpha V)
- PAFAH1B1 (platelet activating factor acetylhydrolase 1b regulatory subunit 1)
- TMOD3 (tropomodulin 3)
- NDEL1 (nudE neurodevelopment protein 1 like 1)
- PPP1CA (protein phosphatase 1 catalytic subunit alpha)
- PPP1R18 (protein phosphatase 1 regulatory subunit 18)
- PLS3 (plastin 3)
- SIRT1 (sirtuin 1)
- NDE1 (nudE neurodevelopment protein 1)

Gene list: EDIL3
EGF-like repeats and discoidin I-like domains 3. The protein encoded by this gene is an integrin ligand. It plays an important role in mediating angiogenesis and may be important in vessel wall remodeling and development. It also influences endothelial cell behavior. [provided by RefSeq, Jul 2008] (NCBI Entrez Gene Database, 10085)
Link: http://www.ncbi.nlm.nih.gov/gene/10085
